Set: PMC6026875-MOL2-12-1104-s002.xlsx-List Of Cancer Associated Molec-Tet-MIST1 Cancer Molecules BHLHA15
Species: Homo sapiens
Database: Enrichr library Rummagene transcription factors
Study: PMC6026875
Set type: gene sets mined from supplementary tables of open-access papers
Resource: https://rummagene.com/

Genes (315):
ABCA1, ACAA1, ACADS, ACP2, ADAM11, ADAM23, ADAMTS14, ADPRHL1, ADRA1B, AKR1B1, ALDH18A1, ALDH1A3, ALDH1L2, ALDH5A1, ALG5, ALPG, ALPI, ALPP, ANAPC5, ANGPT2, ANGPTL6, ANKDD1A, ANKRD24, ANKRD35, ANKRD49,
ANO1, APBB1, ARHGAP44, ATF3, ATG4C, ATOH8, ATP6V1B1, AZGP1, B4GALNT1, BCHE, BCL2L2, BEND6, BOC, BTG2, C1RL, CABP7, CAMKV, CAPN12, CASP4, CASP5, CBY1, CCDC66, CCN4, CCN5, CD274,
CD68, CDCP1, CDK5RAP3, CDKN2AIP, CDKN2C, CDKN2D, CERCAM, CFAP251, CFAP91, CHRNA5, CLDN1, CNKSR3, COL22A1, COL27A1, COMMD3, CORO2B, CORO6, CPNE4, CRAT, CREB3L1, CREG1, CRYM, CSTF1, CTSC, CYP46A1,
DAB2, DALRD3, DCBLD1, DCLK1, DDX27, DIRAS1, DNAH7, DND1, DOCK3, DOLK, DPM1, DPYSL5, DSCC1, EFEMP2, EGR1, EIF2AK3, EIF5B, ENOPH1, EOLA1, EOLA2, EOMES, EPAS1, EPHB1, EPHX1, ERG,
ETV4, EVI5, F3, FAM120C, FANCG, FBLN5, FBXO24, FBXO32, FCGBP, FDPS, FGFR4, FGGY, FIBCD1, FKBP14, FOXO4, FTSJ3, GAMT, GFPT2, GGCX, GGT5, GIPC3, GJA1, GLDC, GPX3, GRAMD2A,
GREB1, GRHL3, GSTM2, GSTM4, GTF2E1, HBEGF, HECTD3, HEY1, HID1, HMGCS1, HOXB13, HPSE, ICA1, ID1, IFI30, IFIT1, IFIT1B, IFITM1, IFITM2, IFITM3, IGBP1, IGBP1C, IGDCC4, IGF2, IGFBPL1,
IL27RA, IL4R, IMPDH1, IMPDH2, IRF6, IRF7, ITGB8, ITPKB, KATNB1, KCND1, KCNJ4, KCNK6, KDELR3, KIAA0513, KIAA1549L, KIF17, KIF7, KIRREL2, KLHL13, KSR2, LAGE3, LAMA1, LAMC2, LAMC3, LCA5L,
LIMA1, LRRC15, MAP1B, MAP7D2, MAST3, MERTK, MGAT1, MGAT3, MGLL, MITF, MMP28, MORC4, MORN5, MRPL22, MRPL50, MTRF1, MYB, NAGK, NEBL, NF2, NHERF1, NHSL1, NOS2, NRG1, NTRK1,
ODR4, OLFML2B, OSGIN1, P2RY2, PACC1, PALD1, PAQR8, PBXIP1, PC, PCDHA4, PDE10A, PEG10, PHF1, PHF7, PHTF1, PLA2G15, PLD3, PLEKHH2, PLPP5, PLXNB3, PMP22, PPP1R9A, PTCHD1, PTPRCAP, PTPRU,
PXMP4, QPRT, RAB3D, RAB3IL1, RAET1E, RAET1G, RAET1L, RGS2, RHBDL3, RIMS4, RNF113A, RPH3AL, RPS6KA2, SAT2, SBK1, SCNN1G, SCUBE3, SEC16B, SEC23B, SEC63, SEL1L3, SERAC1, SGSM1, SH3GL1, SHH,
SIPA1L2, SIX4, SLC16A13, SLC39A13, SLC40A1, SLC43A1, SLC4A3, SLC9A7, SMO, SORBS1, SPEG, SRP54, STC1, STK17B, STK39, STXBP2, SUSD2, SWT1, SYT17, SYT2, TARS3, TCTN2, TDRD5, TGFB3, TM6SF2,
TMEM106C, TMEM117, TMEM151B, TMEM52, TMTC4, TNS4, TRADD, TRIM7, TRIM9, TRPC1, TRPM6, TRPV2, TTLL12, TTLL7, TUB, TUT1, TYRO3, UBASH3B, UNC45A, UPK3B, VCF1, VSTM2L, VWDE, WASF1, WASF3,
WNT2B, WSCD1, XDH, ZFHX2, ZFPM2, ZNF274, ZNF598, ZNG1A, ZNG1B, ZNG1C, ZNG1E, ZNG1F, ZSCAN2, ZYG11A, ZYX
